Organism: Candida albicans SC5314
Source: Gene Ontology annotations
Aspect: cellular component
Evidence codes: IEA electronic annotation

Genes annotated directly (1):
- ABD1 (mRNA (guanine-N7)-methyltransferase): part of, IEA

GO term: P-TEFb-cap methyltransferase complex
A protein complex that is formed by the association of positive transcription elongation factor complex b (P-TEFb) with the mRNA capping methyltransferase.
Identifier: GO:0070693
Parent terms: is a nuclear protein-containing complex
